# GOBP_MITOCHONDRIAL_RESPIRASOME_ASSEMBLY

Organism: Mus musculus
Source: MSigDB 2026.2.Mm, GO biological process

mitochondrial respirasome assembly

Members (12):
- Atf4 (activating transcription factor 4)
- Cox7a1 (cytochrome c oxidase subunit 7A1)
- Cox7a2l (cytochrome c oxidase subunit 7A2 like)
- Eif2ak3 (eukaryotic translation initiation factor 2 alpha kinase 3)
- Eif2s1 (eukaryotic translation initiation factor 2, subunit 1 alpha)
- Higd1a (HIG1 domain family, member 1A)
- Higd1b (HIG1 domain family, member 1B)
- Higd1c (HIG1 domain family, member 1C)
- Higd2a (HIG1 domain family, member 2A)
- Mtln (mitoregulin)
- Rab5if (RAB5 interacting factor)
- Stmp1 (short transmembrane mitochondrial protein 1)

Exact source: GO:0097250
